Organism: Rattus norvegicus
Source: Rat Genome Database disease ontology annotations
Evidence codes: ISS sequence or structural similarity

Genes annotated directly (1):
- Bmp4 (bone morphogenetic protein 4): ISS from MouseDO

Disease: cleft palate-lateral synechia syndrome
A physical disorder that is characterized by fusion of maxilla and mandible.
Identifier: DOID:0080313
Synonyms: CPLS Syndrome; syngnathia
Parent terms: is a physical disorder; is a syndrome; is a Jaw Abnormalities; is a Mouth Abnormalities
